GO term: response to herbicide
Species: Homo sapiens
Database: Gene Ontology annotations
Description: Any process that results in a change in state or activity of a cell or an organism (in terms of movement, secretion, enzyme production, gene expression, etc.) as a result of a herbicide stimulus. Herbicides are chemicals used to kill or control the growth of plants.
Identifier: GO:0009635
Parent terms: is a response to stress; is a response to toxic substance
Aspect: biological process
Evidence codes: IEA electronic annotation

Genes annotated directly: involved in, IEA (5):
ALAD, ALAS1, CYP1A1, HTRA2, LCN2
